sodium:phosphate symporter activity (GO:0005436)
Homo sapiens, miEAA, GO Annotations indirect mature

microRNAs (31):
- hsa-let-7a-5p
- hsa-let-7b-5p
- hsa-let-7c-5p
- hsa-let-7d-5p
- hsa-let-7e-5p
- hsa-let-7f-5p
- hsa-let-7g-5p
- hsa-let-7i-5p
- hsa-miR-100-5p
- hsa-miR-128-3p
- hsa-miR-196a-5p
- hsa-miR-218-5p
- hsa-miR-26b-5p
- hsa-miR-3202
- hsa-miR-335-5p
- hsa-miR-3529-5p
- hsa-miR-3646
- hsa-miR-379-5p
- hsa-miR-3927-3p
- hsa-miR-4458
- hsa-miR-4500
- hsa-miR-4533
- hsa-miR-4802-3p
- hsa-miR-506-5p
- hsa-miR-6831-5p
- hsa-miR-877-3p
- hsa-miR-892c-5p
- hsa-miR-92a-3p
- hsa-miR-935
- hsa-miR-939-5p
- hsa-miR-98-5p
